microRNA set: MEX3C
Species: Homo sapiens
Database: miEAA, miRTarBase mature

microRNAs (11):
hsa-miR-103a-3p, hsa-miR-155-5p, hsa-miR-374b-5p, hsa-miR-4659a-3p, hsa-miR-4659b-3p, hsa-miR-4724-5p, hsa-miR-4793-5p, hsa-miR-5196-3p, hsa-miR-6875-3p, hsa-miR-744-5p, hsa-miR-8064
